Disease: eumycotic mycetoma
Species: Mus musculus
Database: Rat Genome Database disease ontology annotations
Description: A dermatomycosis that effects skin and subcutaneous tissue located in foot, located in trunk, located in buttocks, located in eyelids, located in lacrimal glands, located in paranasal sinuses, located in mandible, located in scalp, located in neck, located in perineum, or located in testes and has symptom sinus discharge and results in formation of nodules.
Identifier: DOID:13078
Synonyms: actinomycetoma; actinomycetomas; eumycetoma; Eumycetomas; Madura Foot; maduromycosis
Parent terms: is a subcutaneous mycosis; is a dermatomycosis; is a nocardiosis; is a Bacterial Skin Diseases
Evidence codes: IEP expression pattern; ISO sequence orthology

Genes annotated directly (4):
- Comt (catechol-O-methyltransferase): severity, ISO PMID:20184498
- Cxcl15 (C-X-C motif chemokine ligand 15): ISO PMID:17709521
- Tlr2 (toll-like receptor 2): IEP PMID:21205004
- Tlr4 (toll-like receptor 4): IEP PMID:21205004
